Organism: Xenopus laevis
Source: Alliance of Genome Resources disease annotations
Evidence codes: IEA electronic annotation

Associated genes (2):
- dhh.L (desert hedgehog L homeolog): implicated via orthology, IEA based on DHH (Hsa)
- dhh.S (desert hedgehog S homeolog): implicated via orthology, IEA based on DHH (Hsa)

Disease: 46,XY gonadal dysgenesis with minifascicular neuropathy
A gonadal dysgenesis that characterized by minifascicular neuropathy and that has material basis in mutation in the desert hedgehog gene (DHH).
Identifier: DOID:0051055
Synonyms: 46,XY Partial Gonadal Dysgenesis, with Minifascicular Neuropathy; GDMN
Parent terms: is a polyneuropathy; is a 46,XY complete gonadal dysgenesis
